Organism: Xenopus tropicalis
Source: Xenbase phenotype annotations

Genes whose perturbation gives this phenotype (1):
- inhbb (inhibin subunit beta B): morpholino injection PMID:17112317

Phenotype: abnormally nodular trunk
Abnormal(ly) nodular of trunk (Temporary definition).
Identifier: XPO:0115533
